GOS3
Homo sapiens, Harmonizome dataset CCLE Cell Line Gene CNV Profiles

disease: astrocytoma/oligodendroglioma (Cell Line Ontology, CLO_0003550)

Set type: cell line
Association: gene-cell line associations by copy number variation of gene across cell lines
Measurement: copy number variation by microarray

High copy number (232):
TBL1Y, DAZ1, RPS4Y2, EIF1AY, TTTY10, RBMY2EP, TTTY13, TTTY5, RBMY2FP, KDM5D, BCORP1, TXLNGY, TTTY14, DAZ2, USP9Y, DDX3Y, GYG2P1, UTY, TTTY15, TSPY1, TSPY8, FAM197Y2, FAM197Y5, TSPY3, TSPY4,
TMSB4Y, NLGN4Y, NLGN4Y-AS1, AMELY, PRKY, TTTY20, LINC02913, TTTY16, TTTY12, RBMY3AP, TTTY11, RBMY1A3P, TTTY18, TTTY19, GPR107, PSG10P, PCDH11Y, LOC100272217, NCS1, ASS1, TGIF2LY, SPMIP2, EXOSC2, PRDM12, ADAMTS13,
SNORD36A, STKLD1, SNORD36B, SNORD24, SURF2, RPL7A, SURF1, SNORD36C, REXO4, MED22, SURF4, MIR4669, MYMK, SLC2A6, CACFD1, ADAMTSL2, FAM163B, GTF3C5, GFI1B, TSC1, RALGDS, ABO, OBP2B, GBGT1, GTF3C4,
DBH, FUBP3, AUTS2, SURF6, SPACA9, XGY2, SRY, ZFY, RPS4Y1, LINC00278, FCN1, MIR3689D2, MIR3689E, MIR3689F, MIR3689A, MIR3689B, FCN2, MIR3689C, MIR3689D1, TTF1, DDX31, BARHL1, SARDH, CFAP77, PAEP,
PPP1R26, PPP1R26-AS1, OBP2A, LCN1, PIERCE1, MRPS2, BRD3OS, BRD3, RNU6ATAC, MED27, TMEM250, KCNT1, LCN9, SOHLH1, GLT6D1, LINC01502, NACC2, AK8, LOC401557, OLFM1, CAMSAP1, UCK1, RAPGEF1, ENTR1, PMPCA,
SNAPC4, CARD9, DNLZ, PLPP7, WDR5, SETX, NTNG2, UBAC1, AIF1L, COL5A1, INPP5E, SEC16A, LHX3, FAM78A, POMT1, SNORD62B, SNORD62A, PRRC2B, FIBCD1, QRFP, LINC02907, LAMC3, RXRA, NUP214, MUC4,
ABL1, VAV2, TSPY2, TP53TG3D, MIR602, EHMT1, C9orf163, GPSM1, DKFZP434A062, NRARP, PAX6-AS1, PHPT1, EDF1, MAMDC4, MIR3621, LRRC26, ZMYND19, ARRDC1, ARRDC1-AS1, ENTPD8, NSMF, NOXA1, QSOX2, CYSRT1, TMEM203,
NDOR1, TPRN, SSNA1, ANAPC2, CIMIP2A, RNF224, RNF208, TUBB4B, SLC34A3, LCN8, FBXW5, C8G, LCN12, MIR4479, TRAF2, AJM1, MIR4292, DPH7, STPG3-AS1, STPG3, MRPL41, NELFB, LCNL1, PAXX, PTGDS,
CLIC3, DPP7, MAN1B1, LCN15, TOR4A, SNORA17A, DIPK1B, LCN10, SNORA17B, LCN6, LOC100128593, SNHG7, GRIN1, RABL6, CCDC183-AS1, CCDC183, TMEM141, EGFL7, MIR126, AGPAT2, MIR4674, SAPCD2, NPDC1, FUT7, MAN1B1-DT,
LINC02908, UAP1L1, ENTPD2, ABCA2, PNPLA7, CELP, MIR4673

Low copy number (532):
LHPP, DISC1, SNORD45B, SIPA1L2, BAZ2B, RTRAF, CRELD2, TSNAX-DISC1, MAP10, CNKSR3, PAWR, RABGGTB, IGLL3P, NTPCR, PCNX2, NOMO1, CRYBB2P1, LOXHD1, FAT3, LRP5L, TULP4, ZNF605, LINC00305, LINC00051, JUN,
TBC1D10B, SEPTIN1, MYL11, ZNF48, CD2BP2, ALDOA, TLCD3B, FIMP1, YPEL3, TBX6, PPP4C, CNIH4, WDR26, MIR4742, MIR320B2, LBR, KIF22, MAZ, PRRT2, C16orf54, ZG16, CDIPTOSP, CDIPT, MVP, PAGR1,
SEZ6L2, ASPHD1, TMEM219, KCTD13, SRP9, STUM, ACBD3, LIN9, MIXL1, LEFTY1, PYCR2, ABCB10, RNF187, DUSP5P1, ACTA1, SDE2, LEFTY2, NUP133, JUN-DT, QPRT, CLEC18B, ZBTB34, SULT1A1, TAF5L, URB2,
SPHAR, RAB4A, CCSAP, SPN, GPR20, LINC01300, NVL, COA6, LOC100130093, JMJD4, ZNF847P, ITPKB, SNAP47, PSEN2, WNT9A, MIR5008, GJC2, GUK1, IBA57, MIR3620, C1orf35, WNT3A, ARF1, MRPL55, PRSS38,
H3-3A, TRIM17, H2BC26, H3-4, MIR4666A, H2AC25, TEX19, UTS2R, CD7, CORO1A, SEPHS2, MIR4518, ZNF747, PGBD5, CAPN9, C1orf198, MIR4671, COMMD1, MVB12B, LINC01354, SLC7A5P1, HIRIP3, IRF2BP2, DENND3, MIR4472-1,
NUDT16, NUDT16L2P, LOC339874, COQ8A, SECTM1, SLC16A3, CSNK1D, ZNF768, ITGAL, TRIM11, SNRPD2P2, EXOC8, SPRTN, LOC149373, GNPAT, FAM89A, TTC13, ARV1, MIR1182, SLC45A4, PARP1, OGFOD3, FSAF1, TRIM67, CNIH3,
AGT, PTP4A3, KCNK9, LOC284294, SLC2A8, TSNAX, LINC00582, MIR4785, LINC01630, COG2, DISC2, GARNL3, ENAH, FOXK2, MIR4427, KCNK1, MAP3K21, ZFAT-AS1, DOC2A, INO80E, MIR30B, MIR30D, CHRAC1, NTN1, DNAH14,
TARBP1, RAB40B, FN3KRP, FN3K, NARF, MAPKAP1, PEX14, CAT, OR11H1, SLC15A5, RGS20, TMEM201, EPHX1, TAOK2, ZNF678, GSTT4, HEXD, CYBC1, PBX3, OBSCN, WDR45B, LOC286094, IL23R, INSL5, MIR3117,
NDRG1, KHDRBS3, YEATS2, SPATA31A1, DYNLT5, AGO2, TMEM63A, C1orf141, DNAI4, SFPQ, RBMS1, TBCD, MIR1252, PEMT, MROH5, SLC35D1, SGIP1, MIER1, CCN4, ALG6, FOXD3, MSI2, USP1, CYP2J2, ZMYM4,
ZBTB46, E2F7, ZFAT, ITGB3BP, ANGPTL3, ATG4C, NEK11, DMBT1, GALNT2, KIAA0319L, LOC100507634, TMEM61, MIR4426, MIR4422, FAM153A, SLC35F3, C1orf185, PTK2, EFCAB7, TM2D1, SLA, MIR3671, MIR101-1, RHOU, CC2D1B,
PRPF38A, ORC1, BTF3L4, KTI12, ZFYVE9, HSD52, PPP1R12A, OTOGL, LGSN, COA7, TUT4, GPX7, SHISAL2A, XPO6, FAM151A, BSND, PRKAA2, ABTB2, PTPRQ, DOCK7, LINC00466, ECHDC2, ZYG11A, TTC4, CDKN2C,
MIR761, TXNDC12, RAB3B, CZIB, MAGOH, CPT2, H2BW1, POTEM, ST3GAL1, MROH7, USP24, C8B, ZNF185, MIR548AA1, MIR548D1, MIR4711, PLPP3, FAM135B, DEPDC1, RPE65, OMA1, SLX1A-SULT1A3, SULT1A4, SULT1A3, BOLA2B,
SLX1B-SULT1A4, LOC388242, BOLA2, SLX1B, SLX1A, LOC606724, LOC613038, MROH7-TTC4, EGLN1, AK4, TRIM62, AK2, AZIN2, HPCA, TMEM54, PODN, NFIA, LOC100507564, PTP4A1, NAV3, ZYG11B, MIR1262, YIPF1, DIO1, IFT25,
MIR4781, MRPL37, TMEM59, CYB5R5, DMRTB1, LDLRAD1, TCEANC2, FYB2, SLC25A3P1, TTC22, LRRC42, ANKRD13C-DT, GUCD1, SNRPD3, CTH, LINC00221, FBXW4P1, SMG1P2, RAVER2, OSBPL9, S100PBP, RNF19B, FNDC5, C1orf87, GADD45A,
ZNF70, MMP11, C22orf15, VPREB3, CHCHD10, DIRAS3, ADORA2A, NDC1, C8A, DRICH1, RNF11, POM121L10P, HOOK1, SRSF11, BCRP3, LRRC75B, GGT1, ANKRD13C, MIF, SLC2A11, MIF-AS1, LHX8, ACADM, ASB17, CES5AP1,
ZDHHC8BP, APTX, NHSL3, POM121L9P, TOP1P2, PIWIL3, PIGK, NRDC, YARS1, TSNARE1, MIR186, ZRANB2, ZRANB2-DT, PIN1P1, MIR5095, RGL4, GNG12, PCSK9, CDCP2, LRP8, PARS2, LRRC40, IFI44, SNORD45C, SNORD45A,
EPS15, TSLIG1, RBBP4, MSH4, SUSD2, DNAJB4, GIPC2, SYNC, DERL3, GGT5, RSPH14, GNAZ, UPB1, PHF3, LHFPL7, ZZZ3, ZBTB8B, ZRANB2-AS1, OR4F21, TG, ERICH3, SSBP3, GUSBP11, MYSM1, IFI44L,
IGLL1, SBK1, RPF1, GNG5, CRYBB3, UOX, FUBP1, NEXN, FLJ31662, OR10Q1, SCP2, MIR548A2, CNN3, ABCD3, FAM229A, TSSK3, BSDC1, USP33, ZBTB8A, FPGT, LOC100128531, MIR4423, SSX2IP, SAMD13, DNASE2B,
MCOLN3, SGSM1, RWDD3, OR1S1, OR1S2, ST6GALNAC5, OR11H2, LOC729970, F3, HDAC1, FAM167B, MARCKSL1, TINAGL1, TLCD4, SYT1, FGGY, LRRIQ3, RNU5D-1, RNU5E-1, ARHGAP29, CLDN5, TTLL7, LINC00895, FERMT2, BCL10,
LOC646626, C1orf52, MCOLN2, ODF2L, CLCA1, GP1BB, SEPTIN5, SEPT5-GP1BB, ZNHIT6, LINC01364, LMO4, LINC01140, PTBP2, DNAJC6, MIR137, MIR2682, MIR760, GCLM, LOC100129046, PEF1, LINC01226, GFI1, C1orf146, BTBD8, EPHX4,
FABP3, IQCC, DCDC2B, TMEM234, MTMR9LP, EIF3I, CCDC28B, LCK, HCRTR1, UFD1, PTGER2, PTGDR, TXNDC16, GNPNAT1, SYDE2, SERPIND1, HENMT1, PPM1F, PEX26, TUBA8, PTGFR, ZNF277, TOP3B, VCAM1, CRYBB2,
ADGRL4, LRRC74BNL, TBX1, DNTTIP2, SLC35A3, CCN1, TMEM39B
